Organism: Xenopus laevis
Source: Alliance of Genome Resources disease annotations
Evidence codes: IEA electronic annotation

Associated genes (2):
- dmxl2.L (Dmx-like 2 L homeolog): implicated via orthology, IEA based on DMXL2 (Hsa)
- dmxl2.S (Dmx-like 2 S homeolog): implicated via orthology, IEA based on DMXL2 (Hsa)

Disease: autosomal dominant nonsyndromic deafness 71
An autosomal dominant nonsyndromic deafness that has material basis in heterozygous mutation in the DMXL2 gene on chromosome 15q21.
Identifier: DOID:0080267
Synonyms: autosomal dominant deafness 71; DFNA71; HEARING LOSS, AUTOSOMAL DOMINANT 71
Parent terms: is a autosomal dominant nonsyndromic deafness
